Set: AWCR(WBbt:0003826)
Species: Caenorhabditis elegans
Database: WormEnrichr library Anatomic Associations WormBase 2018
Set type: genes associated with an anatomical structure

Genes (110):
- gcy-14 (Receptor-type guanylate cyclase gcy-14)
- rgs-3 (RGS domain-containing protein;Regulator of G-protein signaling rgs-3)
- odr-3 (Guanine nucleotide-binding protein alpha-17 subunit)
- lin-4 (ncRNA)
- mls-2 (Homeobox protein mls-2)
- flp-4 (FMRF-Like Peptide)
- jbts-14 (Transmembrane protein 237 homolog)
- kap-1 (Kinesin-associated protein)
- die-1 (C2H2-type domain-containing protein)
- npr-15 (Neuropeptide receptor 15)
- Y55D5A.1 (Mediator complex subunit 8)
- nlp-1 (Neuropeptide-like protein 1)
- egl-19 (Voltage-dependent L-type calcium channel subunit alpha)
- C39D10.5 ('chromo' domain containing protein)
- pitp-1 (DDHD domain-containing protein)
- cank-26 (Cilia- and flagella-associated protein 157)
- nlp-7 (Neuropeptide-like protein 7)
- ceh-36 (Homeobox protein ceh-36)
- mut-7 (Exonuclease mut-7)
- nsy-4 (Clc-like protein)
- mxl-3 (Protein mxl-3)
- egl-2 (Potassium voltage-gated channel protein eag)
- dac-1 (Dachshund homolog dac-1)
- tba-9 (Tubulin alpha chain)
- str-199 (Serpentine receptor class r-10)
- gpa-3 (Guanine nucleotide-binding protein alpha-3 subunit)
- srab-16 (Serpentine Receptor, class AB (Class A-like);Transposase)
- tax-6 (Serine/threonine-protein phosphatase 2B catalytic subunit)
- ncs-1 (Neuronal calcium sensor 1)
- olrn-1 (G_PROTEIN_RECEP_F1_2 domain-containing protein)
- gpa-2 (Guanine nucleotide-binding protein alpha-2 subunit)
- elt-2 (Transcription factor elt-2)
- cng-3 (Cyclic nucleotide-binding domain-containing protein)
- hpl-2 (Chromobox protein homolog hpl-2)
- tbb-4 (Tubulin beta-4 chain)
- mgl-3 (G-protein coupled receptors family 3 profile domain-containing protein)
- plc-1 (1-phosphatidylinositol 4,5-bisphosphate phosphodiesterase epsilon-1;Phosphoinositide phospholipase C)
- gpa-13 (Guanine nucleotide-binding protein alpha-13 subunit)
- nphp-1 (Nephrocystin-1-like protein)
- gcy-29 (Receptor-type guanylate cyclase gcy-29)
- pkc-1 (Protein kinase C;Protein kinase C-like 1B)
- mir-124 (ncRNA)
- oig-8 (Ig-like domain-containing protein)
- egl-4 (cGMP-dependent protein kinase;cGMP-dependent protein kinase egl-4)
- nsy-7 (Transcription factor nsy-7)
- shn-1 (Protein shank)
- gcy-20 (Receptor-type guanylate cyclase gcy-20)
- coel-1 (Tubulin-specific chaperone cofactor E-like protein)
- cng-2 (Cyclic nucleotide-binding domain-containing protein)
- unc-104 (Kinesin-like protein unc-104)
- osm-3 (Osmotic avoidance abnormal protein 3)
- slo-1 (BK channel;Calcium-activated potassium channel slo-1)
- kin-29 (Serine/threonine-protein kinase kin-29)
- kvs-1 (BTB domain-containing protein)
- bra-1 (MYND-type domain-containing protein)
- gcy-12 (Receptor-type guanylate cyclase gcy-12)
- odr-8 (Ufm1-specific protease)
- che-6 (Cyclic nucleotide-binding domain-containing protein)
- ace-2 (Carboxylic ester hydrolase)
- dsc-1 (Homeobox protein dsc-1)
- vdac-1 (putative voltage-dependent anion-selective channel)
- srsx-3 (G-protein coupled receptors family 1 profile domain-containing protein)
- aho-3 (Alpha/beta hydrolase domain-containing protein aho-3)
- arr-1 (Beta-arrestin arr-1)
- mir-34 (ncRNA)
- pkc-2 (Protein kinase C;Protein kinase C-like 2)
- age-1 (Phosphatidylinositol 3-kinase age-1)
- odr-4 (Odorant response abnormal protein 4)
- sre-4 (Serpentine Receptor, class E (Epsilon))
- unc-43 (Calcium/calmodulin-dependent protein kinase II association-domain domain-containing protein;Calcium/calmodulin-dependent protein kinase type II)
- mir-71 (ncRNA)
- tax-2 (Cyclic nucleotide-binding domain-containing protein)
- ins-26 (INSulin related)
- crh-1 (CREB homolog crh-1)
- fozi-1 (Formin-homology and zinc finger domains protein 1)
- calf-1 (CAlcium channel Localization Factor)
- kqt-3 (Potassium voltage-gated channel subfamily KQT member 1)
- nlp-57 (Neuropeptide-Like Protein)
- srtx-1 (G-protein coupled receptors family 1 profile domain-containing protein)
- tbx-2 (T-box protein 2)
- sri-14 (Serpentine Receptor, class I)
- daf-41 (Co-chaperone protein daf-41)
- eat-4 (Major facilitator superfamily (MFS) profile domain-containing protein;putative vesicular glutamate transporter eat-4)
- ins-22 (putative insulin-like peptide alpha-type 2)
- unc-2 (Voltage-dependent calcium channel type A subunit alpha-1)
- srd-17 (Serpentine Receptor, class D (Delta))
- daf-25 (Dauer abnormal formation protein 25)
- egl-30 (Guanine nucleotide-binding protein subunit alpha)
- ins-35 (INSulin related)
- ttx-7 (Inositol monophosphatase ttx-7)
- sra-13 (Serpentine receptor class alpha-13)
- ncr-1 (NPC intracellular cholesterol transporter 1 homolog 1)
- riok-1 (Serine/threonine-protein kinase RIO1)
- inx-19 (Innexin-19)
- pef-1 (Serine/threonine-protein phosphatase with EF-hands pef-1)
- arrd-4 (Arrestin C-terminal-like domain-containing protein)
- nssp-62 (Neuropeptide-Like Protein)
- mps-1 (MiRP K channel accessory Subunit)
- ncx-4 (Sodium/calcium exchanger membrane region domain-containing protein)
- ins-32 (INSulin related)
- nhr-36 (Nuclear hormone receptor E75)
- odr-1 (guanylate cyclase)
- sox-2 (HMG box domain-containing protein;Transcription factor sox-2)
- osm-9 (Ion transport domain-containing protein)
- K07C11.10 (BBSome-interacting protein 1)
- nsy-1 (Mitogen-activated protein kinase kinase kinase nsy-1;mitogen-activated protein kinase kinase kinase)
- dkf-2 (Serine/threonine-protein kinase dkf-2)
- nrde-3 (Nuclear RNAi defective-3 protein)
- slo-2 (RCK N-terminal domain-containing protein)
- str-2 (Serpentine receptor class r-10)
